Fetomaternal alloimmune thrombocytopenia 3
Rattus norvegicus, Rat Genome Database disease ontology annotations

A fetomaternal alloimmune thrombocytopenia caused by the destruction of platelets in the fetus or newborn by maternal antibodies to paternally-inherited variants in platelet glycoprotein Ia (ITGA2) on chromosome 5q11.

Identifier: DOID:9009371
Synonyms: FMAIT3; ITGA2-RELATED CONDITION
Parent terms: is a Neonatal Alloimmune Thrombocytopenia
Evidence codes: ISO sequence orthology

Genes annotated directly (1):
- Itga2 (integrin subunit alpha 2): ISO from OMIM; ISO from ClinVar PMID:25741868
